Organism: Homo sapiens
Source: DSigDB
Evidence: text mining of abstracts

Genes named with it (7):
- AATF (apoptosis antagonizing transcription factor): PMID 21571001, 22202465, 20412842, 20229498, 20395308, 24978939
- ACHE (acetylcholinesterase (Yt blood group)): PMID 23631360, 24430101, 21467751, 21305389, 24637386, 24223422
- CASP3 (caspase 3): PMID 22817663, 23053939, 23884618, 24342326, 21784090
- GPX1 (glutathione peroxidase 1): PMID 22224058, 22751200, 22045891, 22034174, 23760412, 24594122
- PALLD (palladin, cytoskeletal associated protein): PMID 20113734, 21793158, 22467368, 22177304, 24361746, 21535725
- ROS1 (ROS proto-oncogene 1, receptor tyrosine kinase): PMID 21843543, 22083459, 20132858, 21073741, 21349312
- SLC7A1 (solute carrier family 7 member 1): PMID 22224058, 22751200, 22045891, 22034174, 23760412, 24594122

Compound: dichlorvos
